E2F transcription factors (E2F)
Homo sapiens, HGNC gene groups

E2F is a group of genes that codifies a family of transcription factors (TF) in higher eukaryotes. Three of them are activators: E2F1, 2 and E2F3a. Six others act as suppressors: E2F3b, E2F4-8. All of them are involved in the cell cycle regulation and synthesis of DNA in mammalian cells. E2Fs as TFs bind to the TTTCCCGC (or slight variations of this sequence) consensus binding site in the target promoter sequence.

Identifier: HGNC group 982

Members (8):
E2F1, E2F2, E2F3, E2F4, E2F5, E2F6, E2F7, E2F8
